# catechol CTD 00001636

Organism: Homo sapiens
Source: Enrichr library DSigDB
Set type: genes related to a drug: targets, kinase assay hits, perturbation signatures and literature links
Resource: http://tanlab.ucdenver.edu/DSigDB/DSigDBv1.0/

Genes (46):
- GLS (glutaminase)
- IL10 (interleukin 10)
- CCL2 (C-C motif chemokine ligand 2)
- MPHOSPH8 (M-phase phosphoprotein 8)
- CYP2E1 (cytochrome P450 family 2 subfamily E member 1)
- APEX1 (apurinic/apyrimidinic endodeoxyribonuclease 1)
- SULT1A3 (sulfotransferase family 1A member 3)
- ALAS2 (5'-aminolevulinate synthase 2)
- HPGD (15-hydroxyprostaglandin dehydrogenase)
- MTOR (mechanistic target of rapamycin kinase)
- EHMT2 (euchromatic histone lysine methyltransferase 2)
- L3MBTL1 (L3MBTL histone methyl-lysine binding protein 1)
- CXCL8 (C-X-C motif chemokine ligand 8)
- CASP7 (caspase 7)
- POLB (DNA polymerase beta)
- CCL5 (C-C motif chemokine ligand 5)
- HSD17B10 (hydroxysteroid 17-beta dehydrogenase 10)
- HSP90AA1 (heat shock protein 90 alpha family class A member 1)
- ESR1 (estrogen receptor 1)
- NFE2L2 (NFE2 like bZIP transcription factor 2)
- FEN1 (flap structure-specific endonuclease 1)
- CASP3 (caspase 3)
- SULT1A2 (sulfotransferase family 1A member 2)
- POLI (DNA polymerase iota)
- CCL4 (C-C motif chemokine ligand 4)
- KDM4E (lysine demethylase 4E)
- GATA1 (GATA binding protein 1)
- COMT (catechol-O-methyltransferase)
- HIF1A (hypoxia inducible factor 1 subunit alpha)
- KDM4A (lysine demethylase 4A)
- CCL3 (C-C motif chemokine ligand 3)
- TFRC (transferrin receptor)
- CCL11 (C-C motif chemokine ligand 11)
- NQO1 (NAD(P)H quinone dehydrogenase 1)
- HBB (hemoglobin subunit beta)
- NR3C1 (nuclear receptor subfamily 3 group C member 1)
- MYC (MYC proto-oncogene, bHLH transcription factor)
- AHR (aryl hydrocarbon receptor)
- HMBS (hydroxymethylbilane synthase)
- SULT1C2 (sulfotransferase family 1C member 2)
- RECQL (RecQ like helicase)
- ALDH1A1 (aldehyde dehydrogenase 1 family member A1)
- SULT1A1 (sulfotransferase family 1A member 1)
- ALOX15 (arachidonate 15-lipoxygenase)
- CYP19A1 (cytochrome P450 family 19 subfamily A member 1)
- POLK (DNA polymerase kappa)
